GO term: regulation of centriole replication
Species: Gallus gallus
Database: Gene Ontology annotations
Description: Any process that modulates the frequency, rate or extent of the formation of a daughter centriole of an existing centriole.
Identifier: GO:0046599
Parent terms: is a regulation of centrosome duplication; is a regulation of organelle assembly
Regulates: regulates centriole replication
Child terms with annotated genes: negative regulation of centriole replication (6); positive regulation of centriole replication (6)
Aspect: biological process
Evidence codes: IBA biological aspect of ancestor; IEA electronic annotation

Genes annotated directly (7):
- ALMS1 (ALMS1, centrosome and basal body associated protein): involved in, IBA
- CENPJ (centromere protein J): involved in, IEA
- CEP295 (centrosomal protein 295): involved in, IBA
- CEP76 (centrosomal protein 76): involved in, IBA; IEA
- PLK2 (polo like kinase 2): involved in, IEA
- SPICE1 (spindle and centriole associated protein 1): involved in, IBA; IEA
- STIL (SCL/TAL1 interrupting locus): involved in, IEA

Further genes annotated to more specific terms (10):
- CDK5RAP2 (CDK5 regulatory subunit associated protein 2)
- KAT2A (lysine acetyltransferase 2A)
- KAT2B (lysine acetyltransferase 2B)
- NUP62CL (nucleoporin 62 C-terminal like)
- POC1B (POC1 centriolar protein B)
- RBM14 (RNA binding motif protein 14)
- SASS6 (SAS-6 centriolar assembly protein)
- SAXO6 (stabilizer of axonemal microtubules 6)
- TRIM37 (tripartite motif containing 37)
- VPS4B (vacuolar protein sorting 4 homolog B)
